Organism: Homo sapiens
Source: Harmonizome dataset Allen Brain Atlas Prenatal Human Brain Tissue Gene Expression Profiles
Set type: tissue
Association: gene-tissue associations by differential expression of gene across tissues
Measurement: gene expression by microarray

High expression (1638):
ATXN3L MACF1 OR5T2 MAGEC3 IVL APCS LOC100130700 GHSR HSH2D LUZP4 OR4P4 INSYN2B IL17A KRTAP5-6 MEFV TRPV6 AOC4P SLURP1 FOXN1 APH1A P2RY2 APCDD1L CCL28 RPS17 CRACR2B
SLC29A4 RTTN SNHG32 KRT6C B4GALNT2 INHA LINC00593 RBX1 LOC647030 EAPP HDHD5-AS1 VIPR1 CLDN6 SS18L1 KBTBD13 GLTPD2 MECP2 SLAMF8 ZNF263 KATNAL1 HS6ST3 PCDHGA7 YY2 MIR663AHG KRT76
ZNF879 IRF8 KRTAP6-2 ANKRD20A7P KCNU1 PCDHB14 CRYGA SH2D1A ANKRD2 LINC01554 PNPLA7 NDUFB11 SPATA31D3 NCBP2 IGFL3 ZBED10P TAS2R7 RBM44 ZNF747 RNF5P1 RAB39A CDH26 PAPPA2 MIA3 CDKN1A
EPB41L4A-AS1 ZNF248 CPSF4 ZNF630 TAF7L LOC441528 ZDHHC21 TSSK3 CD27-AS1 HINT3 ST6GAL2 AXDND1 ZNF547 RPS27 SLC6A19 RPL24 TCN1 OR52E2 COL6A5 CABP4 ESRP2 ERLEC1P1 OR8J3 TTLL10 OR2H2
ACOXL LSM3 TNFRSF10B LCE1A BCORL1 C12orf57 HOXC4 OR10A6 MLLT1 KDF1 XKR5 NKAPL POU2F2 LHFPL1 LOC100289350 LINC01599 RELT POLM SPANXB1 BICRA LINC00334 FRMD8 UPP2 INTS13 PRR34
PTCRA ZFAND1 TRIM42 C20orf203 UMODL1 THOP1 TXLNGY OR52N2 TLR9 SIPA1L3 EXTL1 KRTAP25-1 GORAB SIRT5 ATAD3C CYB5D1 CNTFR-AS1 WASHC3 SNHG12 DYNLT2 SLC7A1 LIPI TSHB WRNIP1 ACVR2A
FITM1 SIMC1 LILRB2 RNASE10 HOXB13 KCNK7 CCL24 CARNS1 ASMTL-AS1 ZNF251 WHAMM LINC00588 PCDH7 FBXO22 LOC644852 SERPINA3 IGSF23 LINC01191 NPM3 TNNI1 CDC14C PTPN4 KRTAP2-1 CXCL6 NBPF22P
PER2 CDKN2AIP LCE3E IL24 OR13A1 IL10RA TTTY22 FGF3 IL4 CSF3R AXIN1 TSNARE1 GH1 LENG8 ZNF486 UCHL3 ACY3 AREG FGD2 DZANK1 C15orf61 LOC441268 OCIAD2 SNHG8 LOC338667
LEMD3 FUT3 ZFP37 TMEM72 NCCRP1 LINC00470 MBLAC2 PHF20 ADNP2 AKAP3 LAMP3 CNKSR2 PYDC1 DNAL4 SPINT3 CEP164 CXCL17 RPL23AP64 FAM90A27P IL10RB CYP2U1 FBXO4 SPESP1 PRPF39 TPK1
IQSEC1 PWWP3B SLC25A31 SCRT2 PAGE4 CALHM3 OR4M1 MAGEB18 KCNK4 FAM238C CD7 HCN4 PLEKHG6 PRAMEF12 SMAD4 TRPS1 F8 GFRA4 DMP1 CNBD2 ARMCX5 OR4D6 BIN3-IT1 RNF146 ZNF610
TCEAL1 JAK3 BBS5 NDC1 CREBZF GGNBP2 LOC729680 IFNLR1 NBEAL1 FAM171A1 TCEAL8 NHLRC3 MST1 TAS2R60 IFT70A OR8D4 RMDN2 ZPBP LINC01559 CDC50B LOC401131 SMIM13 MITD1 LOC728673 LOC392145
MYO7B RAPGEF6 SLC9A3 COXFA4L3 OR2D2 DEFB124 ZNF484 PTHLH GRK7 ARMC10 OR8B2 OR2A4 TNK2 CD3E ITGA3 DUSP9 SEC22A UNC5B-AS1 CSH2 TTLL13 MAGEC2 SLC17A3 FSD1L RPL39 THAP2
LLGL1 SENP6 LINC00205 HPD KLK14 GPR139 PAXIP1-DT KBTBD6 ALKAL2 KLHL11 DPM3 ASCL5 ZNF565 BAALC-AS2 SLITRK3 PARD6G-AS1 RPL36A TMC3 KLK9 TREML1 NPVF TMEM182 ARHGEF7 SLC4A7 UAP1
ADCY10 C10orf67 TMEM258 RAB5B GTF2F2 TTC23L RPL3L LINC02880 XIRP1 HTRA4 SCNN1B C1DP3 OIT3 TUBA1B UBE2K PGPEP1L ABHD13 OR2S2 BEND3P3 TMEM89 RHOH ZBTB8A OR10V1 SLC17A4 OPTC
KIAA0087 PATE2 FBXL4 CBX3P2 CELF5 SLC36A3 TEKT5 CLDN8 DLEC1 OTUD3 SPATA46 RPL39L PUS7L B3GALT1 COX7A2L ZNF436 OR51A7 EIF1AX IL2RG NPFFR1 LHFPL5 TET3 ZNF876P ALG10 SSU72L6
COL4A4 C1orf94 RALGAPA1 MAP7 MUM1 NAT2 ATP5MC2 OR11H1 TRAPPC10 GKN1 SLC52A1 PRSS53 OVCH2 DEFB103B TMX3 SRP19 WDR89 ADGRL2 ARMC10P1 OR10G4 TRIM43 SRY GALNT5 SENP8 OR5K4
MCCD1 EFL1 PGLYRP2 PSMA2 GSG1 LOC554206 BET1 LINC01278 POF1B AOC2 LHFPL7 IL21 KRTAP4-6 SLC23A3 ISM2 SLC25A51P1 THAP1 EEF1E1 KATNBL1 ZBED4 VN1R5 DMRT1 PKD2L1 TRPV5 TPTE2P1
ZNRF2P1 CFAP20DC LYPD4 SVBP CYP19A1 NRG4 TECTB LINC00852 ZNF197 TXK NEBL ZNF283 IL36R RNF145 LMNTD2 CYP2A13 CACNA2D1 BPIFA1 FAXC PTMS CAPN11 TTC39C KLK2 CD4 CASC3
MEPE ABCC10 AGAP9 CDSN LINC01114 NICOL1 NOAZFP TAAR5 MST1P2 SNX18 THNSL1 TTTY7 ZNF354C CDKL3 PLEKHF2 GUSBP5 CCDC34 YEATS4 SYNJ2 LOC728739 CASZ1 MANEAL QSOX2 HERC4 JMY
KLHL2 CDC40 OR2G6 OR10A2 HCFC2 GGTLC1 WDR70 SMIM8 TBX10 ATXN1L PKD1P1 LOC780529 RPF2 TNFRSF11A NEXMIF TEKT3 SMR3A FLJ37035 TMEM198 FOXA3 DRD4 C1orf21 GDF3 MTHFD2L SLC25A47
STRN3 ORMDL3 WDR12 BEST4 SPTBN2 PFKFB1 CYP2D7 CGB2 PNPLA1 OR10H5 CDC42EP3 FBXO25 OR2L3 MINK1 MARF1 IL26 MIPOL1 OXGR1 SNHG7 GFRA3 GRK1 ZNF738 OR6K2 ZPR1 C1GALT1C1
RPS10P7 SH3BGR LOC100130987 EXPH5 POGLUT3 SYT5 GGN TERT ABCG8 CPN1 RIMOC1 FAM3C CLSPN OR51G2 LOC220077 ZNF26 ZNF184 ASCL4 GBA3 GEMIN2 SERPINB2 HTT LOC440570 LBX2-AS1 PHGR1
MGC34800 NEK6 OR2L8 GOLGA8A GPR150 ARTN CMPK2 DUSP13B MRPS21 LOC100132658 FKBP6 PRRG3 OR2T27 TMEM128 ADAM29 HDAC10 SLF1 ENOX2 SMIM22 LIN7C OR10H4 ZNF420 SLC39A14 CHRNA5 MRPL1
NLRP6 OR7C2 TMEM125 FAM131A FAM171B RPP38-DT HNRNPH2 ERMARD ZNF433 RSL24D1P11 HOXB9 DNAJC12 KCTD19 NDUFS4 DIRAS2 KRTAP10-9 DPY19L1P1 ANKRA2 TAPBPL ZDHHC17 KIAA0408 HAND1 SESN3 HDDC3 OMP
RIPK4 PDCD4 BPNT2 PDE10A SCAND3 WDR97 OR10P1 ZBTB18 ZNF839 KCNK16 AQP10 OR5A1 FAM174C SLC25A30 ITGA2B CYLC2 FLJ40288 HPS3 SPATA7 YDJC LOC730098 KRTAP12-4 HOMER1 MEN1 SIRPB2
PNPLA2 ZNF416 KLK12 TM9SF2 PALB2 EGR2 IGFALS CFAP97D1 GAS2 KRTAP13-4 GOLGA6C SPINK4 COL28A1 RNF207 SAMTOR HAUS2 PRSS36 REN HOXD12 ARL6 CAMP MED31 MARK1 CXCR2P1 KRT78
TNFSF11 ZFAT A2ML1 SLC16A8 PEX3 ZNF619 GPR32 G2E3 FBF1 EIF1AY MS4A2 GRIA2 LCE4A FAM193B TATDN3 FAM20B OR3A1 SUMO4 DFFB ZNF112 TRDN PRUNE1 ARL9 ASIP EGF
AMZ2P1 MUC2 OCM2 ISCA1 RPS10 OTOF NACC1 FAM151B KIAA1586 GTF2A1 ZNF391 ERCC6 IFIT5 ZXDA FREM2 TMEM154 DNAJC19 SIRPG SLC13A1 NDUFAF6 ZNF594 PYY2 COX7A1 NFIL3 DGCR5
PHF6 KRT12 ZNF527 IL6 ATP5MJ ANKRD10 ZNHIT3 FLJ11292 MS4A6E CDK20 RGL1 SMCHD1 TRAPPC2B RORC IL20RB SMCR8 LOC100288233 PPY HLCS C11orf71 KRTAP15-1 APLF NPBWR2 TAFA2 ULK1
DDX43 DCAF12L1 TEX56P MST1L HSF2 C1D PFDN4 ANKRD49 LYPD8 ESF1 OXCT2 SRSF1 TRMT10C MISO1 ZNF175 CBLC TRAPPC13 RUNX3 AKAP14 HELQ REX1BD EPOR SPINK6 PKLR LSMEM1
DNAJB5 KCNJ14 CSKMT RNF183 MCHR2 SENP5 TTC33 TRAK1 LINC01465 TAF9 PIWIL4 AMN1 OR5H6 OR10R2 LENEP TENT5B MCU LYSMD3 LOC729173 RBBP8NL DEFB4A STXBP2 SPIN4 RSBN1L AANAT
MC5R SPRY1 ZNF350 SRRM2 FRMD1 TENM1 SCAF8 MAP3K11 ANKRD33 FER1L5 IL1R1 RREB1 SEC31B TIAM1 TMEM74 KRT71 GAFA3 AFDN-DT PRKAG2 CACNB2 DEUP1 SLC35G5 OR10Q1 UBQLN2 COA1
TSLIG1 NUDT2 PPIL6 IZUMO1R TRANK1 CCDC181 PAPPA CSH1 TATDN1 SLC35E3 LOC100132977 ICOSLG PATE3 OR52B4 SLC27A2 CMSS1 CFAP95 SRSF10 MMP12 PRICKLE4 LOC494141 UNC5C HEPACAM2 CUL5 OR2F1
RAPSN WFDC10A PPIP5K2 C1orf53 OR3A3 TMIE CYP1B1-AS1 MT4 MDH1B KLHL36 SLC17A9 ANO3 FRAT1 MARCHF7 ZBTB11 EXOC8 GPR15 DDX10 COL17A1 KRTAP4-11 SDHAF4 LINGO4 IL25 HMGXB4 PIGS
DPY19L1 PGLYRP4 CXCL3 NDUFS5P7 LOC554207 TRPA1 DSEL VHRT GCM1 H4C4 CACNG5 OVOL3 KLHL23 SSX2IP RSPH10B MROH1 OR10H3 RPLP0 PDIA2 LINC00115 PCGF1 ADGRD1 OR4K2 RTN4RL2 FLJ22184
LMOD2 ABRAXAS2 CETN3 SATL1 F11 YIPF5 ZNF165 PAQR3 MMP15 TAF1D CHST8 SPRY3 STK11IP NBEAL2 EIF3M ZNF541 DCHS2 DOT1L LINC00052 DNAJC5G MGAT2 CDIPTOSP LRP12 FOXJ3 MSLNL
ZNF677 POLR3G NOPCHAP1 ETV2 HOXC5 MIMS1 FLJ34521 NME1 HMGN3-AS1 FGD4 OR14I1 OR4A47 VHL SLC22A7 PKN2 STAB2 SERPINB10 BRWD1 SPI1 PPP3CA LINC02912 GTPBP10 CATSPERQ C6orf141 SEMG1
ZDHHC19 LINC01116 TSR1 TMEM151A PAM16 LGALS7B CSTF3 ALG6 S100Z AREL1 MRPL46 CAPN10 KHDC4 NSA2 ZKSCAN8 FAM47C FREM3 RAG1 FASTKD5 ANKRD30BP2 GLYATL1P2 ZNF551 KRTAP23-1 PCNX4 GRM1
LETM2 CCDC183 HNF1A-AS1 PIK3R1 ZNF781 AGPS MYADM CRLF1 A1BG MAFA CSRP3 NKX3-1 TP53TG5 TOMM70 SLITRK2 MRPS6 PIGA LY6G6C PDCD5 GALNT4 PFN3 RPS26P11 SAXO2 CACNA1S TOMM20
IFNL2 MEF2D CLCN6 ZBED11 A4GNT LIPN CTNNB1 ANAPC13 MROH6 C2orf80 FUT6 LBX2 POM121C CPSF6 GPR156 SOCS6 EVX1 RAB39B SLC46A1 TNFRSF6B EPOP DHX29 MYCL NFYC-AS1 PSMG4
PBDC1 CRYGD TYMSOS SPART-AS1 CCNB1IP1 PFDN5 KRTAP20-1 ODF2L ADIPOQ ARID3C SLC25A36 SH2D7 PODXL DEPTOR ANKRD20A5P NUCB2 BTF3L4 ANKRD7 CSAG3 MS4A1 AQP9 SOFU1 DEFB118 ZFP69B ZNF460
ZMYM1 RSL24D1 RHOXF2 RPL26L1 DNASE1 AOX1 MAB21L2 SELENOV FSIP2 LOC401480 FLJ20518 ZNF33B PCAT4 SBF1P1 LOC401176 ZNF695 SNRNP48 MED21 TYW1 RAB38 AKR1C6P AMD1 RNF217 CMTM2 STX19
YIPF2 DLX4 RELCH PEX13 LOC442517 OSTM1 PDE7A DKFZP434A062 ACER2 LOC642852 FLJ36848 STXBP5L ARG2 ARID4A INE1 SRSF8 LOC100288560 KLHL31 TBX19 KCNA3 RTBDN MTA2 GPN3 MAGEB2 DNAJC3-DT
SMIM11 PCP2 PRR21 CCDC138 LOC644794 TWF1 ZNF583 PPP4R2 CROCC SS18L2 OR1L3 AMBP EIF4A2 CCPG1 BDKRB2 PRDM7 OR51G1 ZC3H12A SCAMP1 PDCD2 TARBP2 SMG1P2 MOB4 MEOX1 OTOP2
PCGF3 LYRM2 TSPAN13 ZNF354A MEIG1 LOC388248 RPS12 C15orf40 DCLK3 LAMTOR4 KICS2 ZDHHC20 SLC9A5 MPP4 SLC8A1 AMELY PXDNL KRABD1 CFAP96 IL9R BHLHA15 RSAD2 TTTY14 CHD3 NUDT12
CLCNKA CELF3 MPC2 THUMPD2 PRM3 LOC646513 OR2W5 SCNN1G VTN STRN4 CETN4P LIG3 ABITRAM NUFIP1 HPSE2 LOC389705 MIR155HG LARP1BP1 ATAD2B LOC391322 HEXA-AS1 KCNT1 RRP15 FGF8 RPAP3
H4C2 FILIP1 HHIPL2 HSF4 H4C16 HPF1 PRORSD1P NAA15 HIKESHI LINC02877 CRMA CSGALNACT2 ZNF793 SLC25A45 CD300LD-AS1 MYF6 KLHL29 PFKFB2 CEP126 KRTAP4-12 GPRASP1 ASH1L-AS1 ECHDC1 LINC02873 ZNF280B
WDR26 TULP4 BLOC1S6 RASL10B C18ORF21 EOLA1-DT DDX50 IREB2 TSPYL2 BMS1P4 ADAM6 OR11H12 YPLR6490 CLIP4 C16orf78 HPSE TIMM8B GKN2 PRDM6 SCP2D1 COQ2 ZMYM2 FCGR3B LOC642929 OR13J1
TARBP1 WDR38 LMX1B LINC00239 ARB2A TBC1D32 ARRB2 MRPL36 KRABD4 ARID3B MTX2 EIF5A2 IRAK2 IL10RB-DT ZBTB6 ZNF37A AMH CXCL8 RPS16 CATSPER4 COMMD8 LOC100131360 TTC14 COMMD3 DUSP12
RPL13AP3 SAMD13 HCN2 HMGCLL1 TRIM51 BTNL2 GSKIP TMEM164 FCRL2 RNASE13 USP30-AS1 ADAM33 ZNF702P ADPRHL1 FST LARP1B TMEM86A ZNF354B CTAG1B HNMT COQ7 OR2K2 TMPRSS4 LRRIQ1 ZNF70
PIK3CA TACR2 RIMBP2 PEX1 SPEF2 CFAP65 GABRG3 SDCCAG8 SPACA6 CABP5 HYKK OVOL1 LINC01549 PTH2 ATRNL1 SH3BGRL2 RPGRIP1L TSTD1 RIPPLY2 ALS2CL PIP5K1P1 TTTY15 PGAP1 ACAP2 SRC
ASB15 ATG4C CGB5 PLXNC1 TTC39B APOBEC3H MSH4 DNASE1L2 CRB2 HCRTR1 PSMA3-AS1 PRDM8 LGALS7 ANO7 ADAMTS2 EYS NPS WDR87 PSMA6 C10orf88 HRK EFHB WDR43 CYP24A1 P2RY8
THOC7 SNRPD1 RNASE7 GUF1 KRTAP9-8 FSAF1 MSL3B LRAT OSBPL8 METTL27 FGF23 FGG CLIC3 HLA-DOB LOC730268 UQCC4 SYT8 CCDC82 DLG1 LINC01144 ANKRD19P LAT ZNF177 TOPORS KRTAP20-3
NLRP9 PIN4 FAU ERF NR2E3 EPCAM PLA1A SOS2 KRTAP20-2 ZNF23 MYO7A GPAT2 AJAP1 NBPF7P PCSK4 ZNF548 HOXB4 UTP15 MEOX2 PTGER4 LOC100128398 SNX22 OR6C74 SLC35A1 ASIC2
NT5C3A NPFFR2 MAGOHB GCSAM CISD2 LRRC74B PRKCI SULT1A3 METTL6 FKBP1A SCRT1 HNF4A RARS1 SEC24D USP32P2 C4BPA DYTN ANAPC4 HSPA9 VSTM2B HOXC12 DUBR LY6E PCOTH SPATA2L
GRB7 DCLK2 ENO4 CALML4 RDH16 ZBTB37 SPTY2D1 FSIP1 CYP26B1 SDAD1 VGF HOXC6 CELA1 GCLM CWC27 EFR3B OBI1 SNORD81 NOS3 VPS37D SPATA33 CLXN NDUFB2-AS1 MAB21L4 RPL13A
POLR2B SLIRP ZNF324B FCRLB VCF1 HAO1 RALGPS2 L3MBTL3 PTRHD1 ALS2 RNF121 KIAA0825 PTPRCAP UTP25 ZNF2 RNGTT CAMK2D C19orf67 NDFIP2 LOC389765 GUCY2F OR10G7 BDNF-AS SLC5A1 KLF17
CT45A1 GPR88 CDH19 RPP38 ACSL4 BRINP1 ADRA1A FOXN3-AS2 AK5 SERF1B BRS3 TIGD1 TRMT1L LOC653602 EIF2B3 PPP2R2B MSGN1 CIB3 FAM223A PTDSS1 PFDN2 CHAT DPY19L2 LOC100289060 KIR2DS4
GRXCR2 TIPRL SERPINA6 TRAF3 MTRES1 TACR1 AP1M2 SMPX ADGRF1 ZNF674 BMS1P12 SPRTN CLRN3 CCDC185 MAFG-AS1 CARMIL3 STAG3 KCNJ4 LCE2A RASL11A ZNF605 SCTR SLC45A2 CDX1 C9orf40
CBFB ANKRD44 FOXQ1 C4orf50 KAZN FGD6 PPP2R3A TFAP2D AADAT LOC100288908 CCDC59 CEP85L ALPG RNF139 ADPRM ZNF615 SLC6A15 TRIML2 SF3B6 SLC16A10 TDRD7 TTLL8 TP53RK SPATA31D1 AHSG
SHC4 SLC44A5 MIOX BBIP1 GGT3P GIT2 TMEM273 SLC39A4 DMWD DPY19L2P4 SEPTIN14 SHISA9 PSTK NEU2 ETV1 OR4A15 DRD2 LOC399815 MRPL33 BEX1 LOC440934 TAAR8 OR51F1 LYPLAL1 HAPLN2
CA5B VN1R64P OR10A4 KCNAB3 CAND1 ZDBF2 IFT80 NKX2-5 TBC1D26 IL17RE NELFA PDE4C FZD7 FAR1 LGALS9B IGFBP3 DNAJC30 TRMT61B PHOSPHO1 ZFAS1 PRR14L FBXW12 NDUFB1 SPIN3 ZCCHC7
HMX1 POLR3K SLC16A7 LRRC20 HOGA1 AADACL4 CYLC1 NFKBID LOC100132005 OLFML1 NDFIP1 HOOK1 RIC8B SAC3D1 ATP8B1 NOCT SEMA4D GOLGA8O CCR6 KIF12 CCNO DRC11 SLC16A11 SGCD CCDC152
MTMR9 RAD9B PRR16 SCML1 ERCC6L2 IRF5 SPATA42 PER3 NAA30 GRIN2D DIMT1 DNAH5 CHMP5 CYP2D6 TMSB4Y RPS6KL1 CPD LYPD2 LAMC2 OR51S1 CYP3A43 TAF2 CPA5 KRTAP10-11 MYH7B
LOC100129478 RPL35 SIGLEC11 ABRACL C9orf57 RPL23 ZNF12 ADAM8 ST20-AS1 RYR3 ENTR1P2 PNLDC1 PF4 GYPE TMEM242 CHODL ZNF415 SLC25A16 GZMH LINC00598 SCGB1C1 UBR3 ERH C1QL3 PAIP1
COA6 LOC100131315 BICRAL ANAPC11 CYP2R1 NPAT UBTFL1 FHIP1A C6orf15 CDK15 DEFB135 NOL6 SOWAHA

Gene list: layer III of rostral entorhinal cortex
